# regulation of axonogenesis (GO:0050770)

Organism: Mus musculus
Source: miEAA, GO Annotations indirect mature

microRNAs (89):
- mmu-let-7b-5p
- mmu-miR-1192
- mmu-miR-124-3p
- mmu-miR-128-3p
- mmu-miR-129-5p
- mmu-miR-149-5p
- mmu-miR-151-3p
- mmu-miR-155-5p
- mmu-miR-15a-5p
- mmu-miR-16-5p
- mmu-miR-17-5p
- mmu-miR-181a-5p
- mmu-miR-185-5p
- mmu-miR-19b-3p
- mmu-miR-1b-5p
- mmu-miR-204-5p
- mmu-miR-205-5p
- mmu-miR-223-3p
- mmu-miR-24-3p
- mmu-miR-26a-5p
- mmu-miR-27a-3p
- mmu-miR-27b-3p
- mmu-miR-297a-5p
- mmu-miR-297b-3p
- mmu-miR-3064-5p
- mmu-miR-3065-5p
- mmu-miR-3085-3p
- mmu-miR-30e-5p
- mmu-miR-326-3p
- mmu-miR-329-3p
- mmu-miR-330-5p
- mmu-miR-340-5p
- mmu-miR-344-3p
- mmu-miR-344d-3p
- mmu-miR-344e-3p
- mmu-miR-3473a
- mmu-miR-34b-5p
- mmu-miR-3572-3p
- mmu-miR-362-3p
- mmu-miR-377-3p
- mmu-miR-410-3p
- mmu-miR-425-5p
- mmu-miR-448-3p
- mmu-miR-452-3p
- mmu-miR-466a-3p
- mmu-miR-466b-3p
- mmu-miR-466c-3p
- mmu-miR-466d-3p
- mmu-miR-466d-5p
- mmu-miR-466e-3p
- mmu-miR-466f-3p
- mmu-miR-466i-3p
- mmu-miR-466i-5p
- mmu-miR-466k
- mmu-miR-466l-5p
- mmu-miR-466m-3p
- mmu-miR-466o-3p
- mmu-miR-466p-3p
- mmu-miR-466q
- mmu-miR-467f
- mmu-miR-467g
- mmu-miR-494-3p
- mmu-miR-495-3p
- mmu-miR-5098
- mmu-miR-511-3p
- mmu-miR-669a-3-3p
- mmu-miR-669a-3p
- mmu-miR-669b-5p
- mmu-miR-669c-3p
- mmu-miR-669f-3p
- mmu-miR-669h-3p
- mmu-miR-669i
- mmu-miR-669j
- mmu-miR-669k-3p
- mmu-miR-669o-3p
- mmu-miR-672-5p
- mmu-miR-673-5p
- mmu-miR-675-3p
- mmu-miR-694
- mmu-miR-7013-3p
- mmu-miR-703
- mmu-miR-709
- mmu-miR-743a-3p
- mmu-miR-743b-3p
- mmu-miR-758-3p
- mmu-miR-760-3p
- mmu-miR-872-5p
- mmu-miR-875-3p
- mmu-miR-882
